GO term: perinuclear endoplasmic reticulum membrane
Species: Arabidopsis thaliana
Database: Gene Ontology annotations
Description: The membrane of the perinuclear endoplasmic reticulum, which is the portion of endoplasmic reticulum, the intracellular network of tubules and cisternae, that occurs near the nucleus.
Identifier: GO:1990578
Synonyms: perinuclear ER membrane
Parent terms: is a organelle membrane; part of endoplasmic reticulum membrane; part of perinuclear endoplasmic reticulum
Aspect: cellular component
Evidence codes: IDA direct assay

Genes annotated directly (1):
- AT3G06760 (Drought-responsive family protein): located in, IDA PMID:16786289
